Organism: Homo sapiens
Source: Harmonizome dataset DepMap CRISPR Gene Dependency
Set type: cell line
Association: gene-cell line associations by sensitivity of cell line to gene knockdown
Measurement: relative cell proliferation

Genes (552):
FGF8, MEGF10, B4GALT1, LFNG, CYRIA, MYOG, BEST3, ST3GAL4, ITCH, CUX1, WDR11, FGFR4, JADE1, SLC35E3, PYCR1, SOX8, SLC16A2, LDLRAD3, EOGT, SPART, PLCG1, MYOD1, FAM3C, GADD45G, GPR68,
PITX2, MAP2K3, PAX3, PCDH7, S1PR1, TCF12, FBXL14, ZBTB18, LYZ, FIGNL1, MAP3K4, PLEKHG4B, QKI, MAPKAPK2, OXLD1, FAM234A, MYO5B, DUS1L, RBPJ, DLL1, NCOA1, PPP1R27, CPM, CDCA2, NFIB,
NF2, ADD1, HDAC2, PLIN3, ZFP62, SLC9A3, INSR, SLC25A37, TBC1D23, FGR, FBXW7, MBD3, CERCAM, PLN, BCOR, CDK5RAP2, RBM20, RASD2, MYCN, CDC14B, RAB3IP, PCGF1, SSR1, IGFN1, RPS6KC1,
HDAC8, H2BC17, THRA, SIMC1, LCN6, FARP2, GPT, LRRC45, TATDN3, PGBD2, SPRED3, FRMD1, H1-4, FAM219A, SLC35A1, OCLN, WDR38, GARIN1A, PRSS3, ENPEP, GPA33, CDK2AP1, DCUN1D1, SLC38A10, RNASEH1,
ERCC1, KBTBD2, STUM, PIM3, PAPSS1, TTL, ATG4B, CNKSR3, MCAT, ADAMTS1, KLHDC8B, ZBTB45, OIT3, FOSL2, HRAS, CER1, RUNX2, PUS1, SLC12A4, MAPK14, APOH, RIMKLB, CDYL, ZSCAN18, CNTN6,
AGRN, PRMT2, PXMP2, CDKN2AIP, LCN8, MED13, P4HTM, METTL13, UBQLN1, ERCC4, TKFC, TSPYL6, BLTP3A, FLT3LG, C1orf56, TRPM5, ALKBH5, RBFA, FAM193A, SZRD1, MTA1, MECR, TMEM9B, ZNF628, MYO18A,
JAG2, MLLT10, TRPC1, ZEB1, RASGRF2, DNAAF5, LCAT, SERP1, RPUSD2, SLC19A3, DRC8, COPS9, FAM120A, OR2T35, ANTKMT, ALDH16A1, CAPN9, RABEPK, FSCN2, AGO2, ANKRD17, TRPM4, SIRT7, BRIP1, ANHX,
OTP, LSS, IL15RA, CPD, RCN3, GNAI3, OR10G9, RNF214, SLC35A2, FIRRM, UCP1, PYCR2, SLC25A19, SPEN, LCT, QRFP, OR2T27, ARHGEF3, TM9SF2, ASPSCR1, RNF130, DDHD1, ATP2C1, PLCXD2, TACSTD2,
SORCS1, TMEM63C, GNG10, TMEM240, DHX58, DOT1L, XPNPEP3, ACBD3, MAP3K6, PRRC2B, MARCHF4, ZNF512B, SRD5A3, CCNT1, RNF43, IER3, BAHD1, CDH9, IGFBPL1, ACKR4, SIVA1, POFUT4, STMND1, PRLH, CRAMP1,
SLC25A10, L3MBTL3, AKAP8L, LIPT2, SLC17A7, ARHGAP5, SSH2, RAB33A, ETNPPL, KRTAP12-4, R3HDM1, LMTK1, REXO2, TBC1D17, PUM1, UBE2Q1, PITX3, MICU1, VPS9D1, PKN3, ADRA2A, SLAIN2, SLC6A5, NSMF, TNNC2,
OXSR1, ARHGAP21, RHBDL1, HSD17B1, CTDSP1, CREBBP, FOXO1, MTMR6, RPS6KL1, EZH2, FCGRT, AMBRA1, FCHO2, CFL2, ABHD14B, ESM1, CNTLN, STEEP1, MZF1, RNF103, WASHC2C, ENKD1, BCL11A, TNPO2, HEATR6,
BAZ2A, SSR4, TLE1, CIMIP2A, MIB1, C12orf56, PLA1A, GFOD2, PACC1, RAB6B, OR2C3, SLC30A9, CYP27A1, FDX1, NOG, RAC3, CTBP2, HSPA12B, RBM24, EHMT1, UBE2R2, PAQR6, CACNA1B, BANK1, ATXN7L2,
LAMC2, ARSJ, ZNG1A, RHOBTB3, MALSU1, CENPX, EFR3B, ASB7, DCXR, COTL1, FANCF, SACK1E, GALNT4, ZNF750, SMURF1, SLIRP, EMC6, ZKSCAN3, TRIM61, TDP2, IFNL1, ASCL5, SLC16A3, AKT3, XRCC1,
ABHD13, HAGH, SLC25A39, SPTAN1, ANGEL2, SH2B1, STK25, MCU, LRRC10, MED15, ZC3H4, KDSR, AQP10, HSP90AA1, ADGRV1, SGPP2, SOX30, SLC25A1, ATG4D, GCGR, ZEB2, PLEKHM2, KAT7, OXSM, HNRNPD,
BHMT2, FAAP100, P3H1, HABP2, NARF, SSX5, CBFB, TSPAN7, OLA1, TFPI2, SNX18, CA7, SIGLEC11, SETD5, NDUFV2, RRAD, NDUFAF7, B4GALT3, CELF5, SPATA21, WDR90, STT3B, ANKRD52, C1orf159, DDX1,
SH3BP5L, ATXN7L3, COG6, UCK1, IL18, FNDC10, GIGYF2, TMEM151B, CLCN2, FJX1, FANCE, ZNF687, ZNF236, MREG, POLL, KMT2A, SH2D1B, HJV, RTN4IP1, SP9, SLX4, PGAP6, TIMMDC1, IGF1R, ANO5,
IRS2, EMC2, SPECC1L, BCL2L12, VAMP4, SELENOT, ZSWIM1, MMGT1, MYO1F, FKBP1A, MYH14, ZMYND8, NGRN, BTNL8, SCUBE2, ZNF695, NPB, OGA, NOA1, PRMT3, PGM5, PODXL, DCST2, TEPSIN, TGIF2LX,
SELENOO, PDE12, PTBP3, MMEL1, JUN, NOTUM, MED25, FOXRED1, SLC7A1, WDR27, PLA2G2E, TADA2B, FOXK2, LUC7L2, UGT2B11, RNASEH2C, GRIN2D, CTPS2, CHAC1, DMRTA1, USP4, H1-2, ASB6, TMCC2, PINK1,
PRSS38, SARDH, MAFG, POLG, TADA1, BCL2L2, ZNF425, YTHDF2, AKAP1, EED, EBF2, SFTPB, CRYGB, GAD1, TNNI1, ATG3, LRP1B, TEX19, EXT1, ETNK2, CLK2, ZNF835, PGAM5, TUBA1A, P2RY6,
FHIP2B, CCNL2, MRPL13, RUNX1, SUPT20H, CCNC, CHRM5, MIPEP, RAB11FIP4, CLEC4G, RHOF, IGFBP4, LHFPL2, ATF3, CAB39, CAV3, SPATS1, SPMIP3, C9orf152, C19orf33, SETD2, SLC26A1, PSD, LCE3A, FBRSL1,
MRM2, FURIN, CISH, STAG2, SLC35B2, GPR31, DYM, EBI3, CCDC62, EDEM2, VPS4A, HSD17B12, SERHL2, ALPL, CAMKK1, SLC27A3, PIGY, CD200R1, SVBP, LAMB2, XRCC4, CCDC43, RABEP2, CYP2J2, RAI1,
LGALS7B, PLS1, PCIF1, DNM3, ESYT1, MEN1, TMIGD2, NDUFC1, BTBD9, CCDC178, ZNF253, SLC25A31, ZBED2, CPA5, SH3GLB2, TUT7, MAPK3, TKTL1, CEP131, EXTL2, GATAD2A, ING5, TSLIG3B, STN1, NDUFB11,
PDE8B, MDH2

Gene set: JR
Alveolar Rhabdomyosarcoma cell line (Cancer Dependency Map)
Link: https://depmap.org/portal/cell_line/ACH-001096
